Gene list: Cervical cancer
Species: Homo sapiens
Database: Enrichr library PheWeb 2019
Set type: genes mapped to variants associated with a trait
Resource: http://pheweb.sph.umich.edu/

Genes (19):
- SFTA3 (surfactant associated 3)
- FOXK2 (forkhead box K2)
- DAOA (D-amino acid oxidase activator)
- TASP1 (taspase 1)
- CDH2 (cadherin 2)
- STIL (STIL centriolar assembly protein)
- KCNAB1 (potassium voltage-gated channel subfamily A regulatory beta subunit 1)
- TLE4 (TLE family member 4, transcriptional corepressor)
- MYCN (MYCN proto-oncogene, bHLH transcription factor)
- MAP2 (microtubule associated protein 2)
- CAAP1 (caspase activity and apoptosis inhibitor 1)
- VAV2 (vav guanine nucleotide exchange factor 2)
- BMP2 (bone morphogenetic protein 2)
- CHST9 (carbohydrate sulfotransferase 9)
- TYW1 (tRNA-yW synthesizing protein 1 homolog)
- PRMT6 (protein arginine methyltransferase 6)
- ZBTB20 (zinc finger and BTB domain containing 20)
- JCAD (junctional cadherin 5 associated)
- FZD10 (frizzled class receptor 10)
